# GUCAGUG

Organism: Homo sapiens
Source: miEAA, miRBase Seed family mature

microRNAs (1):
- hsa-miR-4697-3p
